G-401
Homo sapiens, Harmonizome dataset COSMIC Cell Line Gene Mutation Profiles

A human cell line derived from a pediatric patient initially classified as Wilm's tumor, reclassified as deriving from a rhabdoid tumor of the kidney (Experimental Factor Ontology, EFO_0002179)

Set type: cell line
Association: gene-cell line associations by mutation of gene in cell line
Measurement: gene mutation by data aggregation

Genes (248):
PPP1R26 CD200R1 CPS1 CDC42EP4 PLTP RPL37 ZNF382 SMARCA5 TTI1 UTP20 ADAMTSL2 DEPDC1B CUL9 PTTG2 BMP8B TGM2 DNAH8 CHIA SLC15A1 CXCR3 ZSCAN18 ZNF827 SLC4A9 TCHH ZDBF2
KRT79 SUSD4 TMEM201 COL20A1 RCAN3 BRD7 VARS1 PCDHB10 STK32C PDE6A TRIP11 EIF4E2 SLC6A8 ITGBL1 SERPINA1 RHPN2 ZNF527 EPHX2 ETV7 OR10G9 ARPC1B MYOF KDM5C FAHD2A PSG6
FUT1 ANKRD28 TXNDC11 ABCA10 ARRDC1 CCL4L2 FOLR3 GRM4 SIGLEC10 SEC61B ZNF229 FLNB KIAA1671 KCNT1 RIMBP3 EEPD1 PDZD9 TDRD9 DDX49 NAALADL1 OR5D3 GLB1L3 MFAP3L CCNB2 DMRT1
LILRA5 PFKP C6 KCNA7 ASTN1 AIFM1 TPO APOB SULT1A1 SIRT2 TJP1 PDE4D ASXL3 TNS4 LRRK1 FBN2 UTP14C MCTP1 ATP5PB EIF3F USH2A POTED NTS IFITM10 PCDH8
TIPRL MAP3K12 ACSF3 RTL1 ZNF44 RFX8 GPC6 LRTOMT HSPA12A H2BW2 AKAP9 SPATA2 CX3CL1 NLRP2 WDR72 DNAH5 STIP1 PIK3C2A HLA-B FNDC1 TMUB1 UBFD1 KIF20A RAF1 NOTCH2
BTNL8 ATP2C2 PPP1R15A GNG3 CEBPD CYP3A43 KCNH8 LRBA CLDN8 CNTN5 FCSK PRDM9 GP2 THUMPD1 NOL10 G2E3 TLR3 DDR1 CDC123 ITIH2 FRMD4A BRINP3 NDUFV1 NRP1 SOX5
RNF157 RUNX2 MPZL2 QRICH1 CSMD1 AGPS NMRK2 LAMA2 OR9G4 HR RINL AK9 ATP13A2 CSMD3 FABP6 DHX8 PIWIL2 MAGEC1 CARMIL1 KLF11 MSX2 IRS1 RIPK4 KMT2D ZNF223
PRB2 EFL1 ZNF812P CPNE1 SDK2 HAS2 MUC12 LAMA1 LAMC3 GOLGA8J ITGA7 DEFA6 CPNE3 RTL4 ATP10A COPE PNMA8B USP2 PRKY TTN SIGLEC12 ECEL1 SLC39A12 CNTNAP3B CDHR2
LRRK2 ZNF608 SON LRWD1 ABCB11 ARAP3 MYBBP1A PCDHGC3 FAM149B1 AP2A1 ABCA3 TUFM CDHR5 NUP210L OR2L13 PRTG CD5L MAN2B1 SLITRK5 MED13L CDH4 TRERF1 COL22A1 B4GALNT4 TRIM71
SPTBN4 PRSS22 AACS TCF7L2 CHI3L1 PTPRH SLC19A1 RPS6KC1 FBXL6 ZSWIM8 B4GALT1 LINGO1 MPRIP MEGF6 WDR87 NOP58 ARSF SDR9C7 ARHGAP1 DCST1 HYDIN TSPAN32 AOX1
